Organism: Homo sapiens
Source: Enrichr library Elsevier Pathway Collection
Set type: genes taking part in a curated pathway
Resource: http://www.transgene.ru/disease-pathways/

Genes (24):
MAPK14, FOS, MAP2K6, TLR4, VCAM1, MAP3K7, IRAK1, TRAF6, CXCL8, IL6, ICAM1, APOH, MYD88, MAP2K4, MAP3K14, NFKBIA, IL1A, SELE, MAP3K5, F3, IRAK4, ANXA2, MAP3K1, JUN

Gene set: Antiphospholipid Antibodies and Endothelial Cell Interaction
